Organism: Danio rerio
Source: FishEnrichr library GO Biological Process 2018
Set type: genes annotated to a Gene Ontology biological process

Genes (14):
dis3, dis3l, dis3l2, dnase1, dnase1l1, dnase1l1l, dnase1l4, mtrex, rnaset2, rnaset2l, skic2, snd1, supv3l1, ythdf2

Set: nucleobase-containing compound catabolic process (GO:0034655)
